18425577-TableS3a
Homo sapiens, Harmonizome dataset GeneSigDB Published Gene Signatures

Study: PMID:18425577
Link: http://genesigdb.org/genesigdb/signaturedetail.jsp?signatureId=18425577-TableS3a
Set type: PubMedID
Association: gene-PubMedID associations by PubMedID of publication reporting gene signature
Measurement: association by data aggregation

Genes (466):
COQ8A, STRN3, SHPK, SEL1L, DNALI1, SUOX, COX6C, GLT8D1, LMF1, TOGARAM1, FAM234B, VAV3, MARCHF8, LRBA, SULT1A1, NDUFAF1, PPP1R26, ATP8A2, ROGDI, AP1G2, SAP18, SIAH2, PIERCE1, BTG2, WFS1,
KCTD3, BRD3OS, G6PC3, CELSR1, THG1L, FRY, PANK3, HSPA2, CYP2B6, RETREG1, SCAMP1, EVL, NQO1, GCC2, SLC44A4, ABLIM3, SCUBE2, MZT2B, GATAD1, LYRM9, TNNT1, PCSK6, AGTR1, TBC1D9, BRAP,
KIFBP, SNRNP35, KATNIP, IRX5, CCDC170, HEBP1, RMND5B, EOLA2, MLH3, PRKAB1, MRPS27, MISP, BAIAP2, ZC3H14, RPH3AL, CAP2, NEBL, PPP1R3C, POLD4, SLC39A6, MLPH, RMND1, NFS1, FAM174B, KCNJ3,
CRYL1, SEMA3B, PDCD4, LRIG1, NEK9, LGALS8, CACNG4, NAA60, CCNG2, ZNF24, EEF1A2, PIGT, ENPP1, PRLR, MYLIP, IDUA, SCCPDH, NME3, WBP1L, HHAT, AP2B1, NPDC1, COL4A5, SLC16A6, INPP4B,
MNMIP1, SERPINA5, HSD17B8, NBEA, SDR39U1, SALL2, TMBIM4, TSPAN1, CARD10, DHRS2, SERINC3, HPX, GOLGB1, KCNK15, TCTN1, REEP1, EIF4B, POLI, GEMIN8, GALNT10, TFF1, UBE2B, RET, DAZAP2, CACNA2D2,
SIDT1, MIDEAS, CSNK1A1, RHOT1, MCCC2, HSPB8, TLE3, HMGCL, KIAA0040, LRRFIP1, PFDN5, ACOX2, METRN, ERBB4, KIAA0232, CPB1, ECI1, MYB, BCL2, HPN, REPS2, FAM114A2, RNASE4, PPP6R3, GLI3,
COQ4, RABEP1, NINJ1, DMXL1, TRIM8, NPRL2, CCND1, DCPH1, SPEF1, FAM120A, TSC22D3, DUSP4, TSPAN13, CHAD, SLC22A5, ZNF280D, BBOF1, TOX4, IRS1, ODR4, RHOB, ZNF516, UTP14C, MRPS30, NECAB3,
ERLIN2, MFAP3, CARD14, C1orf21, IGFBP4, COA3, KRT18, DNASE1L2, BCAM, TPBG, AMFR, GMPR2, RMDN3, FLNB, CLSTN2, DEFA4, NKAIN1, CYB561D2, RAB26, HAGH, CAMLG, DCAF11, RAD17, MINDY1, PATJ,
CISH, OVOL2, ARL3, APBB3, SCNN1A, PTP4A2, RBKS, RHOH, ADCY1, SYT1, GLUL, RAD50, DACH1, EML2, RBM47, SKP1, PLAT, CAMK2B, CACNA1D, DCAF10, ITGB5, IFT122, IVD, ZSCAN32, TUFT1,
MYO5C, CRNKL1, C5orf15, XBP1, RAMP1, KCND3, N4BP3, AGR2, RALGPS2, STAU2, ADIRF, ADRA2A, NHERF1, OCEL1, ACTR8, IFT88, POLR2L, IGFBP2, ABCC8, CHMP2A, GAMT, SNORA11, FBXL5, MYG1, IQCK,
ARFIP2, MREG, ZNF625, EFHC1, FAAH, NBR1, SMAD3, DNAAF1, SRP54, PDZK1, ALDH6A1, RHOT2, KMT5B, MEAF6, GREB1, BBS1, MOAP1, DLG5, TTC39A, SELENBP1, RARA, TUBGCP4, SYTL2, BECN1, SURF1,
RETREG3, NAT1, BBIP1, EGLN2, ANKRA2, GPRC5A, HEXIM1, TEX14, CTNND2, ASB13, SLC67A1, PHF20, GIN1, NECTIN2, TSPAN31, UBL3, STUB1, TCEAL4, SPCS1, ANTKMT, RGL2, C12orf43, STK32B, UGCG, SPDEF,
NPEPPS, ABHD14A, ATP7B, INPP5J, DCAF16, GUSBP3, TNS2, ASAH1, NDFIP1, RAI2, MEIS3P2, VAMP2, REEP5, GFRA1, FRYL, APBB2, MAPT, WWP1, ZNF552, ESR1, TESMIN, RAB11FIP3, EXOC2, MAP3K12, MACIR,
FMO5, DALRD3, AREG, KCNE4, MAGED2, NRIP1, CIRBP, CYB5A, COASY, SLC16A5, CDC50B, DHCR24, NOVA1, HEMK1, SDC4, LMAN2L, GOLGA1, ZNF264, HARS2, MZT2A, MICOS10P1, ORAI3, MSX2, WDR19, AAGAB,
ELOVL5, TMED7, TMEM254, KLHDC2, GPD1L, FOXA1, KDM4B, PLEKHF2, FBP1, SIGIRR, LRRC17, AFF3, CHST15, TASOR, TMBIM6, MAST4, MZF1, BHLHE40, TPCN1, IL6ST, GATA2, IGF1R, FDXR, PIGQ, LDLRAD4,
NFATC4, GDF15, P4HTM, SLC7A8, YTHDC1, CYP4B1, MYCBP, TGOLN2, BLOC1S1, SLC29A3, DNAI7, SREBF1, TFF3, F7, DNAJC12, CNNM3, SYBU, ST6GALNAC2, ITPR1, LZTFL1, CA12, PRR13, CREBL2, GAPVD1, CHRD,
SEMA3F, UBE2I, DBNDD2, EAPP, VPS37C, ZMYND10, IFT140, GALNT6, AMIGO2, CAMK2N1, ADCY9, HPGDS, UBE3A, BCAS1, ANXA9, PSD4, RAB17, B3GNT1, GSTZ1, TARBP2, STC2, CERS2, CSAD, ZNF587, JADE2,
CD2BP2, DNAJC16, SAXO6, CGRRF1, IKBKB, CPEB3, FUT8, TJP3, C4B, TSNAX, MED13L, KAT6B, ALKBH1, ZNF688, KIAA0319L, GATA3, TM7SF2, PAAF1, DNAAF11, DRC3, RALGAPB, LARP4, ABAT, CBFA2T3, ARL6IP4,
MATN3, AKR7A3, EFCAB11, ELOVL2, DNAAF4, SLC19A2, FBXO38, SETBP1, SRSF5, SSH3, PEX11A, ATP5MC2, SLC27A2, RBM5, KHNYN, ARL1
